Organism: Danio rerio
Source: Alliance of Genome Resources disease annotations
Evidence codes: IEA electronic annotation

Associated genes (4):
- col1a1a (collagen, type I, alpha 1a): implicated via orthology, IEA based on COL1A1 (Hsa)
- col1a1b (collagen, type I, alpha 1b): implicated via orthology, IEA based on COL1A1 (Hsa)
- pdgfba (platelet derived growth factor subunit Ba): implicated via orthology, IEA based on PDGFB (Hsa)
- pdgfbb (platelet derived growth factor subunit Bb): implicated via orthology, IEA based on PDGFB (Hsa)

Disease: dermatofibrosarcoma protuberans
A fibrosarcoma that is located in the dermis laryer of the skin and that begins as a hard nodule and grows slowly.
Identifier: DOID:3507
Synonyms: Bednar's tumor; Bednar tumor; Darier Ferrand Tumor; Darier Hoffmann Tumor; dermatofibrosarcoma; Dermatofibrosarcoma Protuberans, Giant Cell
Parent terms: is a fibrosarcoma
